Heteroctenus garridoi: curated Gene Ontology annotations
Source: UniProt-GOA
Evidence codes: EXP inferred from experiment

extracellular region (cellular component, GO:0005576)
- P0DL43 (Potassium channel toxin alpha-KTx 2.14): located in, EXP PMID:24512947
